chrZ 34300480 34331003
Gallus gallus, miEAA, miRBase Cluster precursor

microRNAs (3):
- gga-mir-7482-3
- gga-mir-7482-2
- gga-mir-7482-1
